# retinitis pigmentosa 60

Organism: Drosophila melanogaster
Source: Alliance of Genome Resources disease annotations
Evidence codes: IEA electronic annotation

A retinitis pigmentosa that has material basis in mutation in the PRPF6 gene on chromosome 20q13.33.

Associated genes (1):
- Prp6 (pre-mRNA processing factor 6): implicated via orthology, IEA based on PRPF6 (Hsa)

Identifier: DOID:0110411
Synonyms: RP60
Parent terms: is a autosomal dominant disease; is a retinitis pigmentosa
